Organism: Homo sapiens
Source: miEAA, miRTarBase mature

microRNAs (20):
- hsa-miR-122b-5p
- hsa-miR-138-1-3p
- hsa-miR-142-3p
- hsa-miR-22-3p
- hsa-miR-329-3p
- hsa-miR-331-3p
- hsa-miR-339-5p
- hsa-miR-342-3p
- hsa-miR-362-3p
- hsa-miR-3941
- hsa-miR-4424
- hsa-miR-4797-5p
- hsa-miR-484
- hsa-miR-518f-3p
- hsa-miR-551b-5p
- hsa-miR-5571-5p
- hsa-miR-603
- hsa-miR-648
- hsa-miR-8485
- hsa-miR-877-3p

microRNA set: VAPB
